Organism: Gallus gallus
Source: miRDB v6.0
Method: targets predicted by MirTarget, scored from 50 to 100; a score above 80 is most likely real

Predicted targets, score 80 to 90 (58):
- IPCEF1 (interaction protein for cytohesin exchange factors 1)
- RNF149 (ring finger protein 149)
- ITK (IL2 inducible T-cell kinase)
- GTPBP6 (GTP binding protein 6 (putative))
- CNKSR2 (connector enhancer of kinase suppressor of Ras 2)
- BRSK1 (BR serine/threonine kinase 2)
- LOC427545 (histamine H3 receptor)
- PPM1K (protein phosphatase, Mg2+/Mn2+ dependent 1K)
- MARCHF4 (membrane associated ring-CH-type finger 4)
- NR2C2 (nuclear receptor subfamily 2 group C member 2)
- LOC100859737 (tubulin alpha-1A chain-like)
- LRRFIP2 (LRR binding FLII interacting protein 2)
- CDC42SE2 (CDC42 small effector 2)
- AKT3 (AKT serine/threonine kinase 3)
- COX20 (COX20, cytochrome c oxidase assembly factor)
- SKI (SKI proto-oncogene)
- PFN2 (profilin 2)
- GCNT1 (glucosaminyl (N-acetyl) transferase 1)
- PIGA (phosphatidylinositol glycan anchor biosynthesis class A)
- MYH10 (myosin, heavy chain 10, non-muscle)
- AUTS2 (activator of transcription and developmental regulator AUTS2)
- PANX1 (pannexin 1)
- CHD7 (chromodomain helicase DNA binding protein 7)
- BMP7 (bone morphogenetic protein 7)
- TOX2 (TOX high mobility group box family member 2)
- VPS51 (VPS51 subunit of GARP complex)
- RAB3GAP2 (RAB3 GTPase activating non-catalytic protein subunit 2)
- SCNN1D (sodium channel epithelial 1 delta subunit)
- IMPG1 (interphotoreceptor matrix proteoglycan 1)
- FIBIN (fin bud initiation factor homolog (zebrafish))
- ARIH2 (ariadne RBR E3 ubiquitin protein ligase 2)
- CLIC5 (chloride intracellular channel 5)
- GRIK1 (glutamate ionotropic receptor kainate type subunit 1)
- HDAC11 (histone deacetylase 11)
- KDM6A (lysine demethylase 6A)
- CLTC (clathrin heavy chain)
- KLF13 (Kruppel like factor 13)
- SACK1F (scaffolding CK1 anchoring protein F)
- GALNT14 (polypeptide N-acetylgalactosaminyltransferase 14)
- AJAP1 (adherens junctions associated protein 1)
- CDR2 (cerebellar degeneration related protein 2)
- TM4SF18 (transmembrane 4 L six family member 18)
- DAB1 (DAB1, reelin adaptor protein)
- DDX47 (DEAD-box helicase 47)
- CREB1 (cAMP responsive element binding protein 1)
- NUFIP2 (NUFIP2, FMR1 interacting protein 2)
- PLEKHB2 (pleckstrin homology domain containing B2)
- OVOL3 (ovo like zinc finger 3)
- ZFYVE28A (zinc finger FYVE-type containing 28A)
- NMRAL1 (NmrA like redox sensor 1)
- TP53BP2 (tumor protein p53 binding protein 2)
- MANSC4 (MANSC domain containing 4)
- SHOC2 (SHOC2, leucine rich repeat scaffold protein)
- BSDC1 (BSD domain containing 1)
- WDR35 (WD repeat domain 35)
- TRIP11 (thyroid hormone receptor interactor 11)
- ZFC3H1 (zinc finger C3H1-type containing)
- UNC5D (unc-5 netrin receptor D)

Predicted targets, score 90 to 100 (28):
BMP5, C16orf52, DGKE, F2R, FOXO1, GHRL, GPR20, IDE, IFI6, IL16, KCNA1, LHFPL6, LOC769755, LRP12, MPHOSPH8, PDGFRL, PHLPP1, ROBO4, SALL3, SERTAD2, SLBP, SLC24A3, SPTBN1, STIM2, TGFBR2L,
USP42, VRK2, VSTM2A

Transcript models since retired from RefSeq, score 80 or more (52):
XM_004940143 XM_004940177 XM_004941066 XM_004948955 XM_004949695 XM_015272648 XM_015275777 XM_015275834 XM_015278045 XM_015278133 XM_015279527 XM_015279861 XM_015281573 XM_015282979 XM_015283233 XM_015283312 XM_015283950 XM_015283951 XM_015283984 XM_015286198 XM_015286509 XM_015288652 XM_015288654 XM_015289372 XM_015289373
XM_015290919 XM_015290922 XM_015290924 XM_015290931 XM_015290932 XM_015290933 XM_015290934 XM_015290935 XM_015290936 XM_015291977 XM_015291979 XM_015292214 XM_015292274 XM_015293052 XM_015293053 XM_015293054 XM_015294262 XM_015294263 XM_015294264 XM_015294265 XM_015295126 XM_015295127 XM_015296350 XM_015296351 XM_015297071
XM_015300112 XM_015300189

microRNA: gga-miR-6574-3p
